meningoencephalitis
Homo sapiens, Rat Genome Database disease ontology annotations

A central nervous system disease that involves encephalitis which occurs along with meningitis.

Identifier: DOID:10554
Synonyms: Cerebromeningitides; Cerebromeningitis; Encephalomeningitides; Encephalomeningitis; Meningoencephalitides
Parent terms: is a Central Nervous System Infections; is a Central Nervous System Viral Diseases; is a meningitis; is a encephalitis
Child terms with annotated genes: Lupus Vasculitis, Central Nervous System (5)
Evidence codes: EXP inferred from experiment; ISO sequence orthology

Genes annotated directly (3):
- PLAT (plasminogen activator, tissue type): EXP from CTD PMID:1430592
- AIF1 (allograft inflammatory factor 1): ISO PMID:16150122
- CNP (2',3'-cyclic nucleotide 3' phosphodiesterase): ISO PMID:19592007

Further genes annotated to more specific terms (5):
ITGAM SELP INA FCGR3A FCGR3B
